Organism: Macaca mulatta
Source: Gene Ontology annotations
Aspect: biological process
Evidence codes: IBA biological aspect of ancestor; IEA electronic annotation

Genes annotated directly (5):
- PHF23 (PHD finger protein 23): involved in, IBA; IEA
- CLEC16A (C-type lectin domain containing 16A): involved in, IEA
- F7H478: involved in, IBA; IEA
- TMEM39A (transmembrane protein 39A): involved in, IBA; IEA
- UBQLN4 (ubiquilin 4): involved in, IEA

GO term: negative regulation of autophagosome maturation
Any process that stops, prevents or reduces the frequency, rate or extent of autophagosome maturation.
Identifier: GO:1901097
Synonyms: down regulation of autophagic vacuole fusion; down regulation of autophagic vacuole maturation; down regulation of autophagosome maturation; down-regulation of autophagic vacuole fusion; down-regulation of autophagic vacuole maturation; down-regulation of autophagosome maturation
Parent terms: is a negative regulation of macroautophagy; is a negative regulation of protein-containing complex disassembly; is a regulation of autophagosome maturation
Regulates: negatively regulates autophagosome maturation
